# mannokinase activity

Organism: Candida dubliniensis CD36
Source: Gene Ontology annotations
Aspect: molecular function
Evidence codes: IEA electronic annotation

Catalysis of the reaction: ATP + D-mannose = ADP + D-mannose 6-phosphate.

Genes annotated directly (3):
- GLK1 (glucokinase): enables, IEA
- GLK4 (Glk4p): enables, IEA
- HXK2 (hexokinase 2): enables, IEA

Identifier: GO:0019158
Parent terms: is a hexokinase activity
